ZNF736 (zinc finger protein 736)
Homo sapiens, ChEA3 tissue library, skin

Content: genes co-expressed with the factor in samples of this tissue

Co-expressed genes (300):
RABGAP1L, SFT2D2, HLA-DQA1, SMG1, NOPCHAP1, AGO3, FAM241A, KANSL1L, CFLAR, VPS13C, REL, KIAA1328, KYNU, CLN5, MON2, RPAP2, CCDC144BP, TAF1, ZBTB37, SZT2, ALPK1, ATAD2B, DDHD1, BRWD1, FRYL,
ZNF471, BTAF1, INTU, AP000769.1, UBN2, ATP9B, MARCHF1, FRK, ABCC9, SHPRH, DDX17, BIRC6, WDPCP, ZC3H6, VPS13B, CLASP2, TIGD1, ARID1B, KCNN3, TEX9, CCDC30, FGF13, ADAM32, RALGAPA1, BAZ2B,
RFX3, ZNF37A, ZDHHC21, TSHZ2, ODF2L, CFAP69, FSIP2, TCAF2, HELB, CCDC144A, MIPOL1, TCTN1, ZNF431, ZNF280D, FAM228B, PUS7L, VPS13A, ZFC3H1, MCM9, ALG10B, TPH2, NHLRC2, ZNF91, ATP10B, DMD,
POU5F2, PCF11, FBXO15, SMG1P1, ORC4, RPS6KA5, B4GALNT2, PCDHA4, CFAP54, TET2, RBM39, SPTLC3, FTO, KPNA5, THADA, NKTR, SMAD2, PGAP1, RELCH, ANGEL2, PARP8, SCART1, PARP15, TRPM7, ATF7IP,
ANK3, ELK4, MDM4, RP11-289A15.1, SMG1P3, ITGA9, SRD5A1, NAIP, RBM12B, MED13, CREBZF, SHISA9, ALMS1, OR51K1P, ZMAT1, BRAF, ASB3, SLC35A3, TMEM106B, OPHN1, ERVW-1, KMT2C, RP11-1023L17.1, LRBA, MYSM1,
AC026348.1, DOCK4, GOLGA2P5, MORC4, ZNF780B, ELMO1, HOOK3, NFX1, KLRD1, NOTCH2NLA, CENPC, FER, PEX1, MAP3K1, RNPC3, EFHC1, ARFGEF1, TBC1D4, CCDC122, POLR1HASP, CCDC171, ZNF37BP, RP11-124L9.2, ADAMTSL3, ZNF670-ZNF695,
CCDC125, MCTP2, NF1, XRCC2, RP11-504P24.3, MAP3K2, ZNF800, BLOC1S6, ICE2, PLEKHA1, ARAP2, ZKSCAN1, POTEC, ZNF519, TOGARAM2, SMARCA2, HEATR5B, SP3, IRAG2, PIAS2, CYSLTR1, SPICE1, PPP4R3B, SULT1B1, MYORG,
ITPRID2, ASTN2, YTHDC2, BCL2, ASXL2, TMEM65, TARBP1, SPATA6L, RC3H1, HIPK3, BRWD3, TENM1, UNC80, RBM43P1, ENOSF1, CLMN, ARHGAP15, SESN3, MTRFR, MYLK3, DENND11, DNAJC10, FNBP4, SMCHD1, ATF7IP2,
DNM3, CTDSPL2, ANKRD18A, FCRL5, RP11-15J10.8, ABCA9, CLIP4, ATG2B, ANKRD36BP2, TRAPPC3L, MS4A6A, CYB5R4, ATM, CCDC169, EFCAB6, NPIPB9, LNPEP, CCDC39, RBM33, PFN1P2, OGT, BX004987.1, LY75, CYP46A1, N4BP2L2,
HMGB1P23, NEDD4, XRN1, KHDC4, SNX13, L2HGDH, ITPR2, SPOPL, ZC3H11A, UBE3A, SFMBT2, HERC1, STARD9, MEOX2, TMEM212, CNOT6L, ARL5A, UBR5, DCAF16, ZDHHC17, ABCA10, ABCA6, ZFP14, AC024560.3, CDK13,
AC074367.1, USP34, ZMYM2, HYCC2, ZSCAN30, RORA, TIAM1, ASH1L, NFIB, PANK3, KIF21A, CYP3A5, FAM135A, TBC1D8B, ZNF506, DNAH1, CIBAR2, SYNE2, CHD6, CFAP44, SPG11, BLTP1, TC2N, MPV17L, TPTEP1,
ZNF26, ANKDD1B, WDFY3, CHMP1B2P, LRIG2, STK33, NCBP3, KCNV1, TANC1, EPS15, NEBL, RGS22, CCSER1, EPB41L4A, TMEM182, NXNL2, NR2C2, PHF14, ADAM28, APPL1, TMTC2, ANKRD12, TMEM168, RP11-255E6.5, ZNF224
